Relations of Homo sapiens ACOX3 in MSigDB transcription factor motif sets, through Pathway Commons

ACOX3 has its expression controlled by CREB1; MYOD1; STAT5A; TCF3.